# secondary heart field specification

Organism: Macaca mulatta
Source: Gene Ontology annotations
Aspect: biological process
Evidence codes: IEA electronic annotation

The process that results in the delineation of a specific region of the lateral mesoderm into the area which will form the majority of the mesodermal component of the right ventricle, arterial pole (outflow tract) and venous pole (inflow tract).

Genes annotated directly: involved in, IEA (7):
BMP4, LRP2, WNT5A, ISL1, WNT11, FOXH1, MESP1

Identifier: GO:0003139
Synonyms: second heart field specification; SHF specification
Parent terms: is a heart field specification
